# IGHMBP2

Organism: Homo sapiens
Source: miEAA, miRTarBase mature

microRNAs (5):
- hsa-miR-18a-5p
- hsa-let-7b-5p
- hsa-miR-18a-3p
- hsa-miR-877-3p
- hsa-miR-26b-5p
